Organism: Mus musculus
Source: miEAA, miRPathDB GO Biological process mature

microRNAs (12):
mmu-miR-511-5p, mmu-miR-23a-3p, mmu-miR-532-5p, mmu-miR-34a-5p, mmu-miR-135a-5p, mmu-miR-449a-5p, mmu-miR-34c-5p, mmu-miR-582-5p, mmu-miR-449b, mmu-miR-135b-5p, mmu-miR-449c-5p, mmu-miR-23b-3p

microRNA set: positive regulation of interferon-gamma-mediated signaling pathway
